neurodevelopmental disorder with parkinsonism or other movement abnormalities
Rattus norvegicus, Alliance of Genome Resources disease annotations

An autosomal recessive intellectual developmental disorder that is characterized by mild to severe developmental delay or intellectual disability and movement abnormalities including spasticity, early onset-parkinsonism with dystonia, myoclonus, or a combination of these and that has material basis in homozygous or compound heterozygous mutation in the EPG5 gene on chromosome 18q12-q21.

Identifier: DOID:0051076
Synonyms: NEDPAM
Parent terms: is a autosomal recessive intellectual developmental disorder
Evidence codes: IEA electronic annotation

Associated genes (1):
- Epg5 (ectopic P-granules 5 autophagy tethering factor): implicated via orthology, IEA based on EPG5 (Hsa)
